yolk
Drosophila melanogaster, Alliance of Genome Resources curated wild-type expression

The nutritive substance contained in the egg.

Identifier: FBbt:00000035
Parent terms: is a cell component; part of egg

Genes expressed here (46):
- abd-A (abdominal A): (embryonic stage 6, RNA in situ); (embryonic stage 4, RNA in situ); 1 more
- Aven (Apoptosis and caspase activation inhibitor): (embryonic stage 5, RNA in situ) PMID:21368576
- be (ben): (embryonic stage, RNA in situ) PMID:8816799
- CecA1 (Cecropin A1): (embryonic stage 14, in situ reporter) PMID:11274409; (embryonic stage 16, in situ reporter) PMID:11274409; 1 more
- CG14014 (uncharacterized protein): (embryonic stage 6, RNA in situ); (embryonic stage 4, RNA in situ); 1 more
- CG31705 (uncharacterized protein): (embryonic stage 5, RNA in situ); (embryonic stage 4, RNA in situ); 1 more
- CG32687 (uncharacterized protein): (embryonic stage 5, RNA in situ); (embryonic stage 4, RNA in situ); 1 more
- CG5149 (uncharacterized protein): (embryonic stage 5, RNA in situ); (embryonic stage 4, RNA in situ); 1 more
- CG8066 (uncharacterized protein): (embryonic stage 6, RNA in situ); (embryonic stage 5, RNA in situ); 1 more
- Cyp6a21 (Cytochrome P450 6a21): (embryonic stage 4, RNA in situ) PMID:19289821; (embryonic stage 3, RNA in situ) PMID:19289821
- Dgkepsilon (Diacyl glycerol kinase epsilon): (embryonic stage 5, RNA in situ) PMID:11336805
- feo (fascetto): (embryonic stage 6, RNA in situ); (embryonic stage 4, RNA in situ); 1 more
- fkh (fork head): (embryonic stage 9, immunohistochemistry) PMID:2566386
- Got1 (Glutamate oxaloacetate transaminase 1): (embryonic stage 6, RNA in situ); (embryonic stage 4, RNA in situ); 1 more
- grnd (grindelwald): (embryonic stage 5, RNA in situ); (embryonic stage 6, RNA in situ); 1 more
- hll (heimdall): (embryonic stage, RNA in situ) PMID:8816799
- Idgf1 (Imaginal disc growth factor 1): (embryonic stage, RNA in situ) PMID:9847235
- Idgf2 (Imaginal disc growth factor 2): (embryonic stage, RNA in situ) PMID:9847235
- Idgf3 (Imaginal disc growth factor 3): (embryonic stage, RNA in situ) PMID:9847235
- Idgf4 (Imaginal disc growth factor 4): (embryonic stage, transcript expression) PMID:9847235
- Idgf6 (Imaginal disc growth factor 6): (embryonic stage 4, RNA in situ); (embryonic stage 5, RNA in situ); 1 more
- lncRNA:roX1 (long non-coding RNA on the X 1): (embryonic stage 4, RNA in situ); (embryonic stage 5, RNA in situ); 1 more
- Mef2 (Myocyte enhancer factor 2): (embryonic stage 4, in situ reporter) PMID:17457927
- meigo (medial glomeruli): (embryonic stage 4, RNA in situ); (embryonic stage 6, RNA in situ); 1 more
- Msp300 (Muscle-specific protein 300 kDa): (embryonic stage 5, RNA in situ); (embryonic stage 6, RNA in situ); 1 more
- Non3 (Novel nucleolar protein 3): (embryonic stage 6, RNA in situ); (embryonic stage 4, RNA in situ); 1 more
- Pepck2 (Phosphoenolpyruvate carboxykinase 2): (embryonic stage 5, RNA in situ); (embryonic stage 6, RNA in situ); 1 more
- Pex1 (Peroxin 1): (embryonic stage 4, RNA in situ) PMID:32191843
- Pex13 (Peroxin 13): (embryonic stage 4, RNA in situ) PMID:32191843
- Pex14 (Peroxin 14): (embryonic stage 5, RNA in situ) PMID:32191843
- Pex19 (Peroxin 19): (embryonic stage 5, RNA in situ) PMID:32191843
- Pex5 (Peroxin 5): (embryonic stage 4, RNA in situ) PMID:32191843
- Pex6 (Peroxin 6): (embryonic stage 4, RNA in situ) PMID:32191843
- Pex7 (Peroxin 7): (embryonic stage, immunohistochemistry) PMID:32191843; (embryonic stage 4, RNA in situ) PMID:32191843
- Pino (Pinocchio): (embryonic stage 4, RNA in situ); (embryonic stage 6, RNA in situ); 1 more
- prage (prage): (embryonic stage 6, RNA in situ); (embryonic stage 4, RNA in situ); 1 more
- Sec23 (Secretory 23): (embryonic stage 5, RNA in situ); (embryonic stage 4, RNA in situ); 1 more
- sisA (sisterless A): (embryonic stage 4, RNA in situ); (embryonic stage 6, RNA in situ); 1 more
- Spn27A (Serpin 27A): (embryonic stage 6, RNA in situ); (embryonic stage 5, RNA in situ); 1 more
- spo (spook): (embryonic stage 3, RNA in situ) PMID:19289821; (embryonic stage 5, RNA in situ) PMID:19289821; 3 more
- Tab2 (TAK1-associated binding protein 2): (embryonic stage 4, in situ reporter) PMID:17457927
- Traf4 (TNF-receptor-associated factor 4): (embryonic stage 4, RNA in situ); (embryonic stage 5, RNA in situ); 1 more
- Tsp42Ee (Tetraspanin 42Ee): (embryonic stage 4, RNA in situ); (embryonic stage 5, RNA in situ); 1 more
- woc (without children): (embryonic stage 4, RNA in situ) PMID:10993670; (embryonic cycle 5, RNA in situ) PMID:10993670; 9 more
- yin (yin): (embryonic stage 5, RNA in situ); (embryonic stage, western) PMID:9730971; 2 more
- ZnT77C (Zinc transporter 77C): (embryonic stage 4, RNA in situ); (embryonic stage 5, RNA in situ); 1 more
